arterial tortuosity-bone fragility syndrome
Homo sapiens, Rat Genome Database disease ontology annotations

A syndrome characterized by congenital severe tortuosity of the aorta and its side branches, including the carotid, pulmonary, and subclavian arteries, and prenatal and neonatal fractures that has material basis in homozygous or compound heterozygous mutation in the EMILIN1 gene on chromosome 2p23.

Identifier: DOID:0070845
Synonyms: ATBFS
Parent terms: is a autosomal recessive disease; is a bone disease; is a syndrome; is a connective tissue disease
Evidence codes: IAGP association of genotype and phenotype

Genes annotated directly (1):
- EMILIN1 (elastin microfibril interfacer 1): IAGP from ClinVar; IAGP from OMIM; IAGP from ClinVar PMID:25741868; 1 more
